Gene list: PMC6207660-41598 2018 34418 MOESM3 ESM.xlsx-GO-Term UP-Unnamed 6
Species: Homo sapiens
Database: Enrichr library Rummagene signatures
Study: PMC6207660
Set type: gene sets mined from supplementary tables of open-access papers
Resource: https://rummagene.com/

Labelled up (271):
ABCA1, ABCG1, ABHD2, ABTB3, ADAM12, ADAMTS1, ADAMTS4, ADAMTS5, ADAMTS6, AGPS, AMIGO2, AMTN, ANGPTL4, ANKH, ASPHD2, ATP2A3, ATRNL1, B3GNT2, B4GALT1, BCL2A1, BGN, BHLHE40, BMAL1, BMP2, BMP6,
BPGM, CACHD1, CDH2, CDH6, CDK14, CDYL2, CEBPB, CEMIP2, CEP170, CHMP1B, CHRNA9, CLCF1, CMTM3, CMTM4, COL10A1, COL4A1, COL7A1, COMP, CRISPLD2, CRLF1, CSGALNACT2, CUL4B, CXCL1, CXCL13, CXCL2,
CXCL3, CXCL5, CXCL6, CXCR4, CYGB, DAAM1, DACT1, DCBLD1, DGKI, DHCR7, DHRS3, DOCK4, DPT, DRAXIN, DSG2, DUSP10, EDNRA, ENPP1, EREG, ESM1, ETV4, FAM180A, FAM20A, FAP, FBXO32,
FGF2, FNDC1, FOSB, FOXO1, FSTL3, GABARAPL1, GABARAPL3, GALNT1, GDF15, GEM, GJA1, GLA, GLIS3, GMNN, GPAM, GPR161, GPR183, GSTO1, HAPLN3, HBEGF, HIF1A, HMCN1, HMOX1, HOMER1, HTRA3,
HYOU1, ID1, ID3, IER3, IFIH1, IGF1, IL11, IL24, IL33, INHBA, IRS2, ITPRIP, IVNS1ABP, JARID2, JUNB, KCNH1, KCNJ15, KCNN4, KDM6B, KLF9, KLHL2, KLHL7, LAMA1, LAPTM5, LHFPL2,
LIF, LIMK1, LMCD1, LRP4, LRRC15, LRRC17, LSAMP, LXN, LYPD3, MAP3K4, MED13, MEGF10, MET, MFSD12, MLLT11, MMP1, MMP10, MMP13, MMP3, MT1X, MT2A, MTX3, NAMPT, NCS1, NETO2,
NFATC2, NKD1, NOTCH2, NOX4, NPC1, NR4A2, NR4A3, NRP2, NUAK1, ODAPH, OLFM2, OSGIN2, OSMR, OSTM1, PCDH19, PDPN, PFKFB3, PFKFB4, PITPNC1, PLAT, PLAUR, PLEK2, PLEKHA1, PLXDC2, PMEPA1,
PMP22, PNP, POLR1G, PRDM1, PRICKLE2, PRL, PRXL2A, PTGES, PTGS1, PTGS2, PTHLH, RAB27B, RAB31, RALA, RASD1, RASD2, RASEF, RASGRP3, RASSF8, RCAN1, RERG, RFLNB, RFTN2, RGS2, RGS9,
RHOB, RIN2, RIPK2, RNF144A, RNF152, RSPO3, RTTN, SAT1, SCD, SDC1, SERINC5, SERPINE1, SGIP1, SGK1, SH3PXD2B, SIPA1L1, SIPA1L3, SKIL, SLC16A6, SLC19A2, SLC1A1, SLC2A13, SLC35F2, SLC46A3, SLC7A2,
SLC7A5, SLC9B2, SMOC1, SMOX, SNX30, SORBS2, SOX4, SPHK1, SPRY2, SRPX2, STC1, STEAP1, STEAP1B, STK24, STK38L, SULF1, SYT14, TACSTD2, TCF4, TGFB1, TLCD3A, TM4SF1, TMC7, TMED8, TMEM204,
TMEM38B, TMX4, TNFAIP6, TNFRSF10A, TNFRSF10B, TNFRSF10C, TNFRSF10D, TNFRSF12A, TNFRSF21, TNFSF18, TRIB1, TRPS1, TSPAN13, TSPAN2, UBE2D1, VCAN, VEGFA, VEPH1, WNT2, XYLT1, ZCCHC14
